Renal cell carcinoma 4
Homo sapiens, Enrichr library Rare Diseases AutoRIF Gene Lists

Set type: genes associated with a disease
Resource: https://amp.pharm.mssm.edu/geneshot/

Genes (107):
BID, MUC1, CTLA4, MVD, FAS, HP, RHO, CD86, ACD, CXCR4, IL2, CASP8, CD28, HIF1A, HLA-A, SRM, KDM5C, MTOR, ASL, ALK, VEGFA, SDHB, EPCAM, IL10, BAD,
MKI67, VHL, FH, CDKN1B, TERT, NODAL, FLT3, PCNA, ABCB1, TLE5, BRCA1, CD27, PRCC, FLCN, IMP3, TNF, CRP, PDCD1, TSC2, HGF, POR, ABCG2, BIRC5, PBRM1, GAN,
FGFR1, EGF, CD4, AMACR, MYC, TP53, CDKN1A, KY, REN, CA9, PDGFRB, CD40, TGFB1, CYP3A4, FOXP3, MOS, OSCAR, ATM, SMARCB1, WT1, PTS, KIT, CD80, MITF, MMP9,
TFEB, BAX, CDKN2A, RET, CD44, EGFR, POLE, ERBB2, APC, CD274, BRAF, TFE3, NOTCH1, SETD2, CDK4, AXL, PTEN, STAT3, PAX2, BCL2, PAX8, PTGS2, CD34, CYP3A5, TSC1,
VIP, CASP3, CD68, SRMS, BAP1, CEACAM5, SRC
